METTL2B (Homo sapiens): relations recorded in curated interaction databases

METTL2B interacts with AAR2 (BioGRID) [PMID 28515276]; APP (BioGRID) [PMID 21832049]; ATF2 (BIND) [PMID 15546613]; BDH2 (BioGRID) [PMID 33961781]; CENPU (IntAct/BioGRID) [PMID 26496610]; E2F1 (BIND) [PMID 11799067]; E2F4 (BIND) [PMID 11799067, 15525513, 15782160]; ENTPD5 (BioGRID) [PMID 35831314]; FBXO32 (BioGRID) [PMID 33462405]; FLI1 (BIND) [PMID 15735734]; GCM1 (BIND) [PMID 15864327]; HNF4A (BIND) [PMID 14988562]; ILK (BioGRID) [PMID 35831314]; JUN (BIND) [PMID 15546613]; KMT2A (BIND) [PMID 15960974]; LCP1 (BioGRID) [PMID 35831314]; LIMS1 (BioGRID) [PMID 35831314]; LRRK2 (IntAct) [PMID 31046837]; MAPK3 (BioGRID) [PMID 26344197]; METTL2A (IntAct/BioGRID) [PMID 28514442]; MRPS6 (BioGRID) [PMID 33961781]; MTPN (BioGRID) [PMID 33961781]; NAT16 (IntAct/BioGRID) [PMID 28514442, 33961781]; PLEKHA4 (BioGRID) [PMID 31091453]; POLR2A (BIND) [PMID 15899964].
METTL2B interacts with PSEN1 (HPRD) [PMID 11738826]; PSEN2 (HPRD) [PMID 11738826]; RBL2 (BIND) [PMID 15525513]; SIM2 (BIND) [PMID 11782478]; SUZ12 (BIND) [PMID 15225548]; TAF1 (BIND) [PMID 15899964]; TPM3 (IntAct/BioGRID) [PMID 28514442]; TPM3P9 (BioGRID) [PMID 33961781]; YJEFN3 (BioGRID) [PMID 33961781].